Organism: Homo sapiens
Source: Enrichr library Rare Diseases AutoRIF ARCHS4 Predictions
Set type: genes associated with a disease
Resource: https://amp.pharm.mssm.edu/geneshot/

Genes (200):
POR, MBL2, CFH, F12, TAT, RP5-966M1.6, SERPINF1, CFI, NR1H4, FMO3, CFHR4, APOC1, ITIH3, NOMO1, CFHR1, C1S, MTND4P20, SERPINA11, C1R, NR1I2, C1RL, MAOB, CES1, RP4-608O15.3, GJB1,
NUCB1, SERPINA4, TDO2, HDLBP, CPB2, MAT1A, PAH, TF, SLC25A47, HPR, FGG, ACSM2B, CYP4F2, ACOT12, CYP4A11, CYP2E1, PCK1, ALB, C4A, SLC38A3, SERPIND1, GLYCTK, APOH, GYS2, GNMT,
BHMT2, CFHR5, H6PD, C2, AOX1, F7, ANO6, HRG, C8A, OTC, UGT2B4, HAO1, ASGR1, FMO5, APOC3, CYP2D6, UGT2B10, AGXT2, FTCD, MASP2, PCYT2, C4BPA, SLC22A7, ITIH4, GLYAT,
HAO2, ADH4, F9, SEC16B, SERPINA7, HGD, HPN, SLC28A1, VTN, EHHADH, APOC4-APOC2, CFB, SAA4, ACSM2A, ADH6, AMDHD1, C4B_2, UROC1, APCS, RBP4, HSD17B6, ABCB4, SERPING1, GBP7, CFHR2,
C4B, UGT2B7, PCK2, PC, SLC22A1, FGB, HNF4A, F13B, APOC2, PROC, MTARC2, ADH1B, ANG, AFM, F11, CERS2, ADH1C, UGT1A4, G6PC1, ITIH1, SERPINC1, F5, SERPINF2, HPX, PLG,
MLXIPL, ABCB11, APOA5, A2M, C3, SHMT1, TMPRSS6, HYAL1, C5, ITIH2, ASGR2, A1CF, PON1, KNG1, ACSM5, SLC2A2, AMBP, CFHR3, SLC39A14, PROS1, SLC27A2, AGXT, EPHX1, CYP2C8, RBP5,
MST1, FGL1, HGFAC, ARG1, ATRN, HPD, LRP5, BHMT, ORM2, LPA, TMBIM1, RRBP1, PLGLB2, CYP8B1, SLCO1B1, GLUD1, SLC10A1, DPYS, HP, ALDH4A1, APOF, SELENOP, ABCG5, CYP2A6, ORM1,
MST1P2, C8B, C9, ANGPTL3, INHBC, C3P1, ADH1A, CP, CYP4A22, C6, BOK, OAF, AGT, F2, ACOX2, AKR1C4, PGLYRP2, PRODH2, TMT1A, FGA, ENTPD5, ABCG8, CYP2C9, SERPINA1, BAAT

Gene list: Protein S deficiency
